Disease: acute myocardial infarction
Species: Rattus norvegicus
Database: Alliance of Genome Resources disease annotations
Identifier: DOID:9408
Parent terms: is a myocardial infarction
Evidence codes: IEA electronic annotation; IEP expression pattern; IMP mutant phenotype

Associated genes (48):
- C3 (complement C3): marker via orthology, IEA based on C3 (Hsa)
- Mir223 (microRNA 223): implicated, IMP PMID:29689569
- Gp6 (glycoprotein 6): implicated via orthology, IEA based on GP6 (Hsa)
- Itgam (integrin subunit alpha M): marker via orthology, IEA based on ITGAM (Hsa)
- Il6 (interleukin 6): marker, IEP PMID:32068187
- Ifngr2 (interferon gamma receptor 2): implicated via orthology, IEA based on IFNGR2 (Hsa)
- Ppbp (pro-platelet basic protein): marker, IEP PMID:29407168
- Zeb1 (zinc finger E-box binding homeobox 1): marker, IEP PMID:32068187
- Serping1 (serpin family G member 1): marker, IEP PMID:26476955 | marker via orthology, IEA based on SERPING1 (Hsa)
- Bax (BCL2 associated X, apoptosis regulator): marker, IEP PMID:32068187
- Gpx3 (glutathione peroxidase 3): marker via orthology, IEA based on GPX3 (Hsa)
- H19 (H19 imprinted maternally expressed transcript): implicated, IMP PMID:31755219
- Il4 (interleukin 4): marker, IEP PMID:32068187
- Il10 (interleukin 10): marker, IEP PMID:32068187
- Sqstm1 (sequestosome 1): marker, IEP PMID:30144448
- Cacng4 (calcium voltage-gated channel auxiliary subunit gamma 4): marker via orthology, IEA based on CACNG4 (Hsa)
- Il1rl1 (interleukin 1 receptor-like 1): marker, IEP PMID:24837094
- Kif6 (kinesin family member 6): implicated via orthology, IEA based on KIF6 (Hsa)
- Gsk3b (glycogen synthase kinase 3 beta): marker, IEP PMID:26591365; IEP PMID:32068187
- Il33 (interleukin 33): marker, IEP PMID:24837094
- Map1lc3a (microtubule-associated protein 1 light chain 3 alpha): marker, IEP PMID:30144448
- Casp3 (caspase 3): marker, IEP PMID:26550220
- Il17a (interleukin 17A): marker, IEP PMID:32068187
- Mir126a (microRNA 126a): marker via orthology, IEA based on MIR126 (Hsa)
- Casp7 (caspase 7): marker, IEP PMID:26550220
- Plcg1 (phospholipase C, gamma 1): marker, IEP PMID:32068187
- Gata5 (GATA binding protein 5): implicated via orthology, IEA based on GATA5 (Hsa)
- Mir146a (microRNA 146a): marker via orthology, IEA based on MIR146A (Hsa)
- Fos (Fos proto-oncogene, AP-1 transcription factor subunit): marker, IEP PMID:23054911
- Tbx1 (T-box transcription factor 1): marker, IEP PMID:27422448
- Mir21 (microRNA 21): marker via orthology, IEA based on MIR21 (Hsa)
- Dsc2 (desmocollin 2): marker, IEP PMID:32068187
- Ikbkg (inhibitor of nuclear factor kappa B kinase regulatory subunit gamma): marker, IEP PMID:32068187
- Sdhb (succinate dehydrogenase complex iron sulfur subunit B): marker, IEP PMID:35257523
- Ifng (interferon gamma): marker, IEP PMID:32068187
- Rhoa (ras homolog family member A): marker, IEP PMID:32068187
- Pf4 (platelet factor 4): marker, IEP PMID:29407168
- Pten (phosphatase and tensin homolog): marker via orthology, IEA based on PTEN (Hsa) | marker, IEP PMID:26973267
- mt-Co2 (cytochrome c oxidase II, mitochondrial): marker, IEP PMID:32068187
- Il1b (interleukin 1 beta): marker, IEP PMID:32068187
- Rora (RAR-related orphan receptor A): marker via orthology, IEA based on RORA (Hsa)
- Mir155 (microRNA 155): marker via orthology, IEA based on MIR155 (Hsa)
- Arhgap17 (Rho GTPase activating protein 17): marker, IEP PMID:32068187
- Mir17 (microRNA 17): implicated, IMP PMID:29536180
- Rit2 (Ras-like without CAAX 2): marker, IEP PMID:32068187
- Ndufb5 (NADH:ubiquinone oxidoreductase subunit B5): marker, IEP PMID:35257523
- Dram1 (DNA-damage regulated autophagy modulator 1): implicated via orthology, IEA based on DRAM1 (Hsa) | marker, IEP PMID:30144448
- Tnf (tumor necrosis factor): marker, IEP PMID:32068187
